Organism: Xenopus laevis
Source: Gene Ontology annotations
Aspect: molecular function
Evidence codes: IEA electronic annotation

Genes annotated directly: enables, IEA (4):
- top3a.L (DNA topoisomerase III alpha L homeolog)
- top3b.L (DNA topoisomerase III beta L homeolog)
- top1.L (DNA topoisomerase I gene 1 L homeolog)
- top1.2.S (DNA topoisomerase I, gene 2 S homeolog)

GO term: DNA topoisomerase type I (single strand cut, ATP-independent) activity
Catalysis of a DNA topological transformation by transiently cleaving one DNA strand at a time to allow passage of another strand; changes the linking number by +1 per catalytic cycle.
Identifier: GO:0003917
Synonyms: type I DNA topoisomerase activity; type I topoisomerase activity
Parent terms: is a DNA topoisomerase activity
